# Basal cell carcinoma multiple

Organism: Homo sapiens
Source: Enrichr library Rare Diseases AutoRIF ARCHS4 Predictions
Set type: genes associated with a disease
Resource: https://amp.pharm.mssm.edu/geneshot/

Genes (200):
ZC3H12A, AP5B1, DHX37, SRCAP, ELF4, ARHGEF11, ACIN1, DIAPH1, DCAF15, FOSL2, TJP2, KHSRP, PIEZO1, ANKRD52, EHBP1L1, TICAM1, IL13RA1, CEBPB, GATAD2A, MINK1, WDR1, HELZ2, CAPN1, GRINA, KDM5C,
SCAF1, DOT1L, TRRAP, ADAR, LRP10, FBRS, PNPLA6, TBC1D2B, ARAP1, NUCB1, STK40, RXRA, POM121, MYH9, SMARCD2, OGFR, PLXNB2, TRAPPC10, CLUH, EIF4G1, NFKB1, PLEKHM2, RRBP1, ANO6, GAA,
PBX2, CMTR1, MOGS, CCAR2, GRN, RIPK1, NOP9, MICALL1, GNB2, SMG5, SENP3, EHD1, LRRC59, TNFRSF1A, WDR81, AKT1, PPARD, PPIF, CTSZ, RAB35, RELB, LASP1, PIM3, CANT1, PHRF1,
TFE3, UPF1, FURIN, U2AF2, INF2, ARHGEF2, IER3, NPLOC4, ANXA11, APH1A, KDM2A, CAPN15, ELL, ARHGEF18, ATXN7L3, PFKFB3, P4HB, ZSWIM8, PCNX3, SLC4A2, CLCN7, INTS1, TAOK2, NFKB2, SBNO2,
NACC1, MGAT1, HNRNPL, BLTP2, INPPL1, MAN2B1, ATP13A3, PLCB3, EIF3B, PPP6R1, SZRD1, SLC38A10, LAMP1, GRAMD1A, CHMP4B, TMBIM1, ACTN4, CARM1, PACSIN2, SEC16A, CYFIP1, ABCD1, ZDHHC5, PRRC2A, KLF16,
CAPNS1, PRPF8, STK24, HTT, HIRA, UBE2Z, ERF, RAB5C, ICAM1, TRIP12, HNRNPUL1, MOV10, PI4K2B, UNC93B1, DNM2, RPTOR, KHNYN, RNF19B, TATDN2, NIBAN2, TGOLN2, BAG6, BCL3, TMEM63B, SQOR,
TAP1, VASP, N4BP1, SPHK1, PTPN1, ATXN2L, SP1, SEC61A1, GCN1, RAPGEF1, TRIM25, SEPTIN9, NDST1, MYO9B, PTBP1, CNOT1, SDF4, AKT1S1, TRIP10, ZNF710, CCDC71, SMCR8, GANAB, TNIP1, HDLBP,
NINJ1, TLN1, XAB2, SLC39A7, SH3BP1, REXO1, IQGAP1, IGF2R, MAPKAPK2, ANAPC2, ABCC1, STRN4, FAM120A, STAT6, CHPF2, SUPT6H, UBR4, TMEM127, SPSB1, ISY1-RAB43, GAK, MGAT4B, FLII, CERS2, CTDSP1
